2',3'-cyclic GMP-AMP synthase activity
Rattus norvegicus, Gene Ontology annotations

Catalysis of the reaction: ATP + GTP = 2 diphosphate + cyclic G-P(2'-5')A-P(3'-5') (cyclic 2',3' GAMP).

Identifier: GO:0061501
Synonyms: 2',3' cyclic GMP-AMP synthase activity; 2',3' cyclic-GMP-AMP synthase activity; cyclic 2',3' GAMP synthase activity
Parent terms: is a cyclic GMP-AMP synthase activity
Aspect: molecular function
Evidence codes: IBA biological aspect of ancestor; IEA electronic annotation; ISO sequence orthology

Genes annotated directly (1):
- Cgas (cyclic GMP-AMP synthase): enables, IEA; IBA; ISO
